# TEAD1 (TEA domain transcription factor 1) (part 2 of 4)

Organism: Homo sapiens
Source: UniBind robust binding sites
Method: ChIP-seq peaks with a well-placed motif match, within 1000 bases of a transcription start site; from most of the collection's experiments

Genes with a site, most supported first, continued:
ENSG00000124097, MIR298, AL132655.2, MIR296, MIR3195, COL9A3, DIDO1, AJ009632.2, APP, AP001596.1, MAP3K7CL, IFNAR2-IL10RB, LINC00160, ENSG00000159216, CHAF1B, ENSG00000205622, LINC01700, ENSG00000288266, FAM3B, LINC00112, LINC00479, ENSG00000289322, HSF2BP, RRP1B, COL18A1,
MCM3AP, YBEY, AC007666.2, ARVCF, TANGO2, TUBA3GP, YPEL1, PPM1F, ENSG00000224086, ENSG00000223679, KIAA1671, TPST2, Z93930.3, NIPSNAP1, YWHAH, YWHAH-AS1, HMOX1, MYH9, C1QTNF6, APOBEC3B, RPL4P6, TEF, TCF20, ENSG00000182057, LINC02925,
SYCE3, ITPR1, ITPR1-DT, MIR4790, VGLL4, TMEM40, IQSEC1, TOP2B, MIR4442, DYNC1LI1, CNOT10, PDCD6IP, PDCD6IP-DT, ENSG00000232354, POMGNT2, CXCR6, CCR3, ENSG00000288718, CDC25A, IP6K2, NICN1, ENSG00000283189, SEMA3B, HYAL2, DNASE1L3,
FAM107A, CEP15, PTPRG-AS1, PRICKLE2, RPS18P6, AC129803.1, NFKBIZ, TMPRSS7, ENSG00000242770, GTPBP8, AC074044.1, POGLUT1, ADCY5, MGLL, PIK3R4, RNU6-726P, ENSG00000288700, PXYLP1, AC117383.1, TFDP2, PLS1, HLTF, HLTF-AS1, CP, WWTR1,
WWTR1-AS1, SERP1, ERICH6, ERICH6-AS1, ENSG00000290079, SSR3, ENSG00000230457, RSRC1, C3orf80, IL12A-AS1, MECOM, MYNN, NCEH1, AC108667.2, LINC02015, PIK3CA-DT, AC092953.2, HTR3E, POLR2H, ADIPOQ, BCL6, ENSG00000289331, ENSG00000290021, AC080129.1, ENSG00000289385,
ENSG00000233058, ACAP2, AC069213.1, APOD, PAK2, DOK7, ENSG00000250634, PROM1, ZCCHC4, ENSG00000251182, PGM2, WDR19, ENSG00000249207, RNU7-11P, ENSG00000287182, LIMCH1, DANCR, ENSG00000251105, PDGFRA, FTLP10, CXCL8, CCNG2, BMP2K, BMP2K-DT, LIN54,
PKD2, LOC100507053, H2AZ1, ARHGEF38, ENSG00000250522, DKK2, EGF, NDST4, ARLN, ENSG00000250938, AC053545.1, INTU, LINC02172, SCOC, ENSG00000196951, TRIM2, ENSG00000288637, PDGFC, NPY1R, KLHL2, PALLD, TLR3, TRIML2, NDUFS6, MRPL36,
ICE1, ICE1-DT, LINC02236, ROPN1L, DNAH5, FBXL7, AMACR, ENSG00000289791, PRLR, RPL37, LINC02118, PELO, ITGA1, ANKRD55, AC008786.1, PLK2, LINC03152, ENSG00000248846, PIK3R1, ENC1, F2RL1, ENSG00000289924, S100Z, ZBED3, ZBED3-AS1,
PDE8B, WDR41, ENSG00000251675, CCT7P2, NR2F1-AS1, NR2F1, ENSG00000278905, ARB2A, ARB2A-DT, ARSK, SKIC3, RGMB, RGMB-AS1, SLC25A46, STARD4-AS1, DCP2, YTHDC2, CCDC112, DTWD2, PPIC, ENSG00000249996, LOC105379158, LINC02240, GRAMD2B, MEGF10,
MEGF10-DT, SKP1, JADE2, KDM3B, CTNNA1, CTNNA1-AS1, ENSG00000228737, FGF1, SH3RF2, ABLIM3, CSF1R, DCTN4, AC008676.1, MARK2P11, RNF145, PWWP2A, ENSG00000270612, ENSG00000253348, RPL26L1, RPL26L1-AS1, FAF2, ENSG00000248996, N4BP3, MGAT1, ENSG00000280161,
AL033381.1, TUBB2A, PSMG4, ENSG00000219992, AL031123.2, AL139095.5, EEF1E1, LOC105374910, ENSG00000265818, ENSG00000181355, AL445430.2, EDN1, RNF182, JARID2, JARID2-AS1, AL137003.2, LOC105374971, ENSG00000222515, KIAA0319, C6orf62, LINC02828, CMAHP, H2AC8, BTN3A1, LINC00240,
H2BC15, H2AC15, H1-5, ZSCAN9, ZSCAN31, LINC00533, HCG20, ENSG00000288587, MICB, MICB-DT, ZNF76, TEAD3, KCTD20, PXT1, MTCH1, RNF8, KIF6, NFYA, FOXP4-AS1, PRICKLE4, C6orf132, YIPF3, POLR1C, VEGFA, ELOVL5,
ENSG00000146147, EEF1A1, LOC124901509, TTK, AL359693.1, IBTK, DOP1A, CEP162, AKIRIN2, ENSG00000237027, ENSG00000289988, ATG5, CD24, FOXO3, REV3L, TRAF3IP2-AS1, LOC124901497, CALHM4, ARHGAP18, MIR548AJ1, ENSG00000280155, LOC101928373, SF3B5, GRM1, ENSG00000236591,
LOC124901426, LOC645967, RAET1E, MAP3K4-AS1, PACRG-AS1, RNU6-730P, CCR6, PDCD2, ADAP1, LOC107986760, RADIL, ZNF12, SCIN, DGKB, AC006482.1, ENSG00000223866, STEAP1B-AS1, IL6-AS1, AC004549.1, CPVL, ENSG00000227014, FKBP9, LOC105375233, ELMO1, GLI3,
PGAM2, AC017116.1, ENSG00000290107, ENSG00000234716, RABGEF1P1, SBDSP1, BCL7B, ELN, GTF2I, SEMA3C, CACNA2D1, DBF4, SLC25A40, AKAP9, SAMD9, TECPR1, SMURF1, GNB2, TRIM56, SERPINE1, MOGAT3, SYPL1, LOC105375440, LOC124901861, LOC105375448,
DOCK4, GPR85, TFEC, ENSG00000234001, RNU6-296P, AC073323.1, CPA4, MEST, LINC-PINT, PLXNA4, KDM7A, KDM7A-DT, TRBV30, ENSG00000289938, ZYX, FAM131B-AS2, MIR6892, TCAF1, PRKAG2-AS2, SHH, DNAJB6, LOC105379224, CTSB, MTUS1, ENSG00000270255,
INTS10, DOCK5, CLU, ESCO2, RNU6-1276P, RNU6-178P, PURG, WRN, RNF122, DUSP26, LETM2, AC069120.1, ENSG00000289853, PLAT, ENSG00000287959, RN7SL798P, LOC105375875, AC084082.1, VCPIP1, MCMDC2, UBE2W, ENSG00000258677, ENSG00000286113, JPH1, GDAP1,
ENSG00000253777, ZC2HC1A, ENSG00000286675, LOC100419762, TMEM64, SDC2, OSR2, AC016877.3, RNF19A, LOC124901990, NACA4P, ENSG00000251003, OXR1, HAS2-AS1, ENSG00000253111, LOC101927657, PVT1, DNAAF11, ENSG00000289316, ZNF623, PLEC, TONSL, ZNF252P-AS1, ZNF252P, KANK1,
PLPP6, PDCD1LG2, PTPRD, AL161449.2, RNU6-559P, MLLT3, AL589642.2, MYORG, SPMIP6, CCDC107, RMRP, CREB3, MIR6853, AL512604.3, EBLN3P, ZBTB5, ENSG00000270954, ENSG00000288968, CTSL, LOC124902204, AL390791.1, AL590705.1, ENSG00000254483, SUGT1P4-STRA6LP, RNU6-918P,
TGFBR1, ENSG00000289987, TMEM245, PALM2AKAP2, RNU6-1013P, PDCL, AL162724.1, GOLGA1, SCAI, RN7SL30P, LOC101929116, ST6GALNAC6, PIP5KL1, EEIG1, GOLGA2, SWI5, SPTAN1, LOC101929270, DYNC2I2, ENSG00000236146, GTF3C5, LOC105376306, CLIC3, ENSG00000228459, BX842570.1,
SHROOM2, TCEANC, GEMIN8, PIR, CLTRN, DMD, LOC100420325, AC234772.2, AL591503.1, ENSG00000289890, WAS, PIM2, TFE3, ENSG00000289245, ENSG00000270497, DLG3, FTX, UPRT, ABCB7, CHM, ARMCX5, ARMCX5-GPRASP2, RNF128, MORC4, TSC22D3,
PLS3, SLC25A43, UPF3B, THOC2, VGLL1, HNRNPCP10, ENSG00000260081, CCNQ, L1CAM, ATP6AP1, ATP6AP1-DT, ACAP3, SSU72-AS1, GNB1, AL139246.4, ENSG00000238164, ICMT, ICMT-DT, MIR4252, RERE, SPSB1, PGAM1P11, AL139424.3, PGD, MTHFR,
ENSG00000278852, MIIP, DHRS3, AC254633.1, ENSG00000288927, AL357873.1, KAZN, AL355994.3, HSPB7, AL451042.1, SDHB, RCC2-AS1, ALDH4A1, LOC124903871, USP48, GALE, SRSF10, CATSPER4, CEP85, LIN28A, RPS6KA1, AL512408.1, TENT5B, IFI6, SESN2,
SNORA73B, LCK, BSDC1, S100PBP, YARS1, PHC2, AL121988.1, ZMYM6, ZMYM1, ENSG00000271741, CLSPN, AGO4, TRAPPC3, LSM10, AKIRIN1, NT5C1A, KCNQ4, ARTN, B4GALT2, ENSG00000229815, PRDX1, KLHL27, PDZK1IP1, CPT2, CZIB,
CZIB-DT, CDCP2, AL136985.2, AL592431.2, ENSG00000271200, ATG4C, RPSAP65, CACHD1, LINC01359, ENSG00000248458, GNG12, GNG12-AS1, AL117353.1, LOC101927434, ENSG00000242598, LINC01555, DDAH1, AC092807.2, AC092807.3, HS2ST1, GBP6, CDC7, LOC100421273, ENSG00000224093, LOC124904580,
CDC14A, NTNG1, ENSG00000289612, AL355310.1, AL158847.1, CEPT1, DRAM2, LINC02884, ENSG00000224167, AL136376.1, MIR320B1, LOC105378933, AL139420.2, PHGDH, ZNF697, LOC124904613, LOC124900456, RNVU1-22, RNVU1-21, MIR5087, ENSG00000274020, ENSG00000280649, ENSG00000285062, AC242842.1, ENSG00000284964,
LINC00869, ENSG00000285554, CA14, AC242988.1, CIART, ENSG00000289041, FALEC, RFX5, PSMB4, MIR554, TCHHL1, KPRP, SPRR3, S100A4, S100A1, S100A13, UBAP2L, LTAP1, DCST1-AS1, FDPS, RUSC1, RUSC1-AS1, AL590666.3, HDGF, PEAR1,
TSTD1, ENSG00000270149, B4GALT3, RPS23P10, MIR4654, NUF2, LOC127814295, RPS17P6, CD247, DARS2, CENPL, RPL30P1, ENSG00000260990, ABL2, SOAT1, AL160286.3, ENSG00000230124, RNA5SP71, ENSG00000226570, RGL1, RGS1, CFH, ENSG00000289697, DDX59-AS1, INAVA,
MROH3P, TIMM17A, AL691482.3, LGR6, RNU6-89P, PPP1R12B, SNRPE, PLEKHA6, PIK3C2B, RNA5SP74, TMCC2, ELK4, IKBKE, RASSF5, YOD1, ENSG00000237074, CD55, LOC124904503, BPNT2P1, AC105275.2, SMYD2, KCNK2, KCTD3, ESRRG, AC138393.3,
LBR, TMEM63A, LIN9, TRIM11-AS1, RPL23AP15, RN7SL837P, MIR1182, ENSG00000287450, ENSG00000289057, ERO1B, LGALS8-AS1, MTR, SMYD3, ENSG00000290683, OR14A2, PFKP, LINC00705, MANCR, ASB13, ENSG00000232807, IL15RA, ECHDC3, RN7SL198P, PHYH, SEPHS1,
ENSG00000289585, ENSG00000235410, NMT2, VIM-AS1, PLXDC2, SVIL, ZNF438, ENSG00000286694, ENSG00000233190, NRP1, ENSG00000283000, RNU6ATAC11P, HNRNPF, TIMM23B-AGAP6, TIMM23B, PARG, SGMS1, ZNF365, LOC283045, SPOCK2, ASCC1, ANAPC16, RNU6-833P, USP54, BMS1P4,
ADK, AC063962.1, ENSG00000223428, AL391421.1, ZMIZ1-AS1, SFTPD, NRG3, SNCG, ENSG00000272508, SHLD2, GLUD1, KIF20B, AL157400.3, PCGF5, BTAF1, LGI1, SORBS1, CC2D2B, ENTPD1-AS1, LCOR, MMS19, ANKRD2, GOLGA7B, GOLGA7B-DT, DNMBP,
CHUK, OGA, KCNIP2-AS1, HPS6, ELOVL3, SUFU, TRIM8, ENSG00000272933, ENSG00000166272, AS3MT, LOC124902567, PDCD4, ENSG00000203497, SHOC2, BBIP1, CASP7, ABLIM1, PDZD8, RPL17P36, WDR11, WDR11-DT, ENSG00000227307, DMBT1, ENSG00000287326, DOCK1,
IFITM2, ENSG00000288681, PKP3, RNH1, RASSF7, LMNTD2, AP006621.1, CD151, CD81, KCNQ1OT1, RNU7-50P, CAVIN3, LOC101927825, AC107884.2, DENND2B, C11orf16, ASCL3, ZNF143, ZNF143-AS1, LOC101928008, ENSG00000254554, MIR6124, AC009806.1, BTBD10, PSMA1,
ENSG00000256206, GTF2H1, GAS2, MUC15, LGR4, TCP11L1, SLC1A2-AS1, ATG13, HARBI1, PTPMT1, FOLH1, CNOT12, SLC43A3, TIMM10, SERPING1, ZDHHC5, SELENOH, ENSG00000254732, ENSG00000197254, STX3, MS4A15, PRPF19, ENSG00000257052, VPS37C, CYB561A3,
TMEM138, SAXO4, FADS2, BEST1, RPS2P37, AP003064.1, GANAB, SNORA57, CSKMT, ENSG00000255432, C11orf98, LRRN4CL, TEX54, CHRM1-AS1, RTN3, CATSPERZ, MEN1, ATG2A, CAPN1, FRMD8, MAP3K11, CST6, ENSG00000254762, MRPL11, MIR3163,
AP001885.3, CDK2AP2, ENSG00000289343, KMT5B, ENSG00000260877, ENSG00000255606, LINC02747, LINC02753, KRTAP5-14P, INPPL1, LOC105369376, FCHSD2, PPME1, PGM2L1, AP001372.1, LIPT2, LIPT2-AS1, RSF1, DLG2, ENSG00000276179, SYTL2, ENSG00000254699, HIKESHI, TMEM135, CHORDC1,
ENSG00000280367, C11orf97, RNU6-952P, AP001486.2, LINC02719, SLN, DIXDC1, LOC124902826, AP000997.2, SIK3, AP000936.1, TMPRSS13, ATP5MG, ENSG00000285827, PHLDB1, SC5D, UBASH3B, CRTAM, HSPA8, AP000926.2, OR8G5, STT3A, FOXRED1, SRPRA, DCPS,
TIRAP-AS1, LOC101929473, TMEM45B, APLP2, SLC6A12-AS1, SLC6A13, CACNA2D4, ENSG00000151067, LINC02371, LINC02443, PLEKHG6, IFFO1, ING4, AC125494.1, PTMS, LRRC23, C1R, TAS2R18P, CDKN1B, GSG1, H2AJ, ENSG00000289909, RERG, GYS2, TM7SF3,
MRPS35, ENSG00000256377, ENSG00000202187, DDX11, DDX11-AS1, FGD4, AC087588.2, ENSG00000274293, SLC38A2, SLC38A2-AS1, SLC38A4-AS1, SLC38A4, RAPGEF3, SLC48A1, ENSG00000269514, ARF3, ENSG00000272822, TUBA1A, AC125611.3, PRPF40B, FAIM2, FAM186A, TMPRSS12, RN7SL519P, ENSG00000271596,
LETMD1, DAZAP2, CELA1, KRT80, ENSG00000257830, KRT5, ENSG00000241146, SPRYD3, SP1, HOXC13, HOXC13-AS, ENSG00000250432, LINC02381, SMUG1, ZNF385A, ITGA5, TMT1B, RAB5B, AC034102.7, MYL6B-AS1, PAN2, IL23A, ENSG00000274823, TIMELESS, COXFA4L2,
LINC03236, SLC16A7, MON2, RXYLT1, KICS2, ENSG00000243024, TBC1D30, LOC105369187, IFNG-AS1, SAXO6, AC008033.3, ENSG00000289595, RAB3IP, RAB3IP-DT, MYRFL, RNU4-65P, RNU6-1012P, RTN4IP1P1, LNCOG, ENSG00000257894, AC010201.1, AC009522.1, ENSG00000258290, DCN, AC090016.1,
ENSG00000258251, SCYL2, DEPDC4, NR1H4, ENSG00000258230, DRAM1, RPL9P24, AC084364.3, SLC41A2, ENSG00000257773, NUAK1, ENSG00000257129, AC087893.2, RNA5SP372, GLTP, AC007834.1, ANKRD13A, MYL2, VHRT, SLC8B1, SDSL, MED13L, SPRING1, CCDC60, RNU4-2,
CABP1, CABP1-DT, UNC119B, AC069209.1, AC069209.2, VPS37B, LINC02372, LOC105370061, ADGRD1, PUS1, ENSG00000280311, ENSG00000255703, TPTE2-AS1, CRYL1, ENSG00000230641, POMP, ALOX5AP, ENSG00000279314, ENSG00000289617, ENSG00000215515, AL139383.1, RFC3, LINC00445, SPART-AS1, SPART,
UFM1, LINC00571, PRDX3P3, ENSG00000229473, NAA16, NRAD1, ZC3H13, CPB2-AS1, LINC00563, RCBTB1, ST13P4, WDFY2, TMEM272, ENSG00000285444, DIAPH3, TDRD3, DACH1, SSR1P2, ENSG00000223880, MYCBP2, LOC127898562, RPL7L1P1, DNAJC3, DNAJC3-DT, NAXD,
NAXD-AS1, ENSG00000225760, LINC00354, TUBGCP3, KLHL33, NDRG2, AL161668.4, TRAV36DV7, ENSG00000256221, SLC7A8, PPP1R3E, DHRS4, DHRS4-AS1, FITM1, PSME1, TM9SF1, ENSG00000288820, TGM1, RNU6-864P, AL356756.1, ENSG00000258968, ARHGAP5, ENSG00000258655, RNU6-7, RNU6-8,
BAZ1A, AL121790.2, SSTR1, MIA2, ENSG00000286099, RPL36AL, MGAT2, DNAAF2, NEMF, RNU6-1291P, ENSG00000261208, CNIH1, SAMD4A, MAPK1IP1L, DLGAP5, SIX4, MIR7855, SPTB, ARG2, ENSG00000271697, RAD51B, ACTN1, ACTN1-DT, ENSG00000280073, CCDC177,
MED6, AC004817.3, PSEN1, ACOT2, ACOT4, ENSG00000288797, ZNF410, ABCD4, ENSG00000258737, ACYP1, RNU4ATAC14P, AF111167.1, AF107885.2, IFT43, VASH1, ENSG00000258569, ENSG00000201384, DIO2, DIO2-AS1, AL135818.2, ENSG00000258774, TRIP11, RIN3, BTBD7, UNC79,
OTUB2, SERPINA1, ENSG00000289541, LOC124903372, RPL3P4, ENSG00000234648, AL162151.1, RNU1-47P, EVL, AL157871.5, HSP90AA1, RNU6-244P, KLC1, ASPG, MIR203A, MIR203B, BTBD6, BRF1, AL928654.2, IGHV2-5, IGHV4-34, ENSG00000290326, CYFIP1, AC021979.2, TJP1,
AC022613.2, FAN1, FMN1, LPCAT4, ACTG1P15, ENSG00000280396, SPRED1, BAHD1, CCDC32, RAD51, RAD51-AS1, DLL4, CHAC1, AC020661.4, OIP5-AS1, PLA2G4B, MAPDA, LCMT2, ENSG00000262560, EIF3J, EIF3J-DT, PATL2, B2M, SORD, SLC28A2-AS1,
AC051619.11, ENSG00000259602, TIPE3, MYO5A, AC018926.1, PYGO1, RFX7, AC068726.1, POLR2M, ENSG00000259250, ENSG00000199730, BNIP2, ENSG00000259238, AC037433.1, ENSG00000286457, TPM1, USP3, LOC124900364, AC013553.3, CLPX, AC011939.3, LCTL, ENSG00000242634, MAP2K5, SKOR1-AS1,
PAQR5, AC009269.3, ENSG00000243568, GRAMD2A, ARIH1, ENSG00000261423, EDC3, MPI, COMMD4, LOC101929408, TMEM266, LOC105370906, LINGO1, RASGRF1, RPS12P25, ST20-MTHFS, ENSG00000288604, ZFAND6, BTBD1, AC048382.1, WDR73, AC115102.1, MIR548AP, NTRK3, ISG20,
RN7SL736P, ZNF774, FURIN, AC091544.4, FAM174B, ENSG00000288872, CHD2, ENSG00000290038, DECR2, HAGHL, CCDC78, AC009041.1, ENSG00000259910, TPSP2, CLCN7, ENSG00000278987, RAB26, NTN3, ENSG00000289222, PKMYT1, OR1F1, ENSG00000263212, AC004494.1, DNASE1, LOC105371062,
GLIS2, PAM16, C16orf96, SEPTIN12, SMIM22, EMP2, AC027277.2, AC009121.4, TXNDC11, ENSG00000262420, U95743.1, MRTFB, PARN, BMERB1, NDE1, MARF1, MIR484, ENSG00000279729, ARL6IP1, ENSG00000260342, ITPRIPL2, KNOP1, IQCK, CRYM, AC005632.6,
EEF2K, SCNN1G, SCNN1B, ENSG00000260247, TNRC6A, SULT1A1, ENSG00000284685, PRRT2, ENSG00000280893, ENSG00000281348, AC012645.4, GDPD3, ZNF688, AC002310.2, ENSG00000260678, ZNF629, CTF1, VKORC1, ENSG00000255439, MYLK3, LOC124903770, CCL17, ENSG00000259864, CDH11, TRADD,
FBXL8, ENSG00000262691, CTCF, THAP11, CTRL, AC020978.5, VPS4A, TERF2, DDX19A, DDX19A-DT, CALB2, ZNF19, TAT-AS1, ZNF821, ZFHX3, PSMD7-DT, AC009120.5, RFWD3, TMPOP2, AC009139.1, CLEC3A, WWOX-AS1, HSD17B2, KIAA0513, ENSG00000289551,
MIR5093, AC018695.9, RNU1-103P, AC136285.3, AC136285.2, SLC7A5, IL17C, RNF166, SPIRE2, DBNDD1, ENSG00000263300, YWHAE, RTN4RL1, DPH1, AC090617.2, PAFAH1B1, TRPV3, SLC52A1, AC087500.2, RABEP1, DHX33, ENSG00000262099, MIS12, NLRP1, ACADVL,
DLG4, MIR324, CHRNB1, SOX15, CYB5D1, NAA38, VAMP2, SLC25A35, AC135178.4, SCO1, ADPRM, RNU6-1065P, MIR1288, AC104024.3, ENSG00000225442, MED9, RAI1, LOC124904114, ENSG00000289453, LOC124903956, SYPL1P2, AC061975.8, SNORD42B, FLOT2, AC024267.6,
CORO6, AC104564.2, AC005562.1, ENSG00000248121, ENSG00000290395, NF1, MIR4733HG, MYO1D, MYO1D-DT, ENSG00000263435, LOC101929494, ARHGAP23, AC006449.1, PIP4K2B, PLXDC1, RAPGEFL1, LOC105371773, KRT23, KRTAP2-3, STAT5B, ATP6V0A1, HSD17B1, PTGES3L-AARSD1, RUNDC1, PTGES3L,
RPL27, VAT1, ETV4, ENSG00000267604, GFAP, MIR6784, PLCD3, ACBD4, MAP3K14, ENSG00000291018, AC018521.3, ENSG00000289599, AC009720.1, H1-9P, ENSG00000249406, EPN3, WFIKKN2, TOB1-AS1, AC005920.4, AC005920.1, RN7SKP14, PCTP, WFDC21P, PPM1D, AC005828.5,
ENSG00000265031, SMURF2, ENSG00000264057, RN7SL622P, C17orf58, AMZ2, AC005332.4, ENSG00000290793, ARSG, KCNJ16, SOX9-AS1, SOX9, MRPL58, KCTD2, SLC16A5, NT5C, ENSG00000279035, ENSG00000228007, RECQL5, SAP30BP, GALK1, CDK3, SRP68, FOXJ1, AC015802.5,
SNORD1A, AC005837.4, MFSD11, SRSF2, LOC112268198, TMC6, ENSG00000283914, CYTH1, AC100791.1, LINC01979, AC100791.3, MIR1250, ENSG00000263154, MIR4740, ENSG00000262831, PCYT2, DUS1L, CSNK1D, ENSG00000287737, AC130371.2, LINC01925, CETN1, LOC105371956, GAPLINC, PTPRM,
LOC124904242, PTPN2, CEP192, ENSG00000266969, AP006261.1, AP006565.1, ENSG00000263748, ABHD3, CABLES1, AC011731.1, ANKRD29, TTC39C-AS1, OSBPL1A, IMPACT, AC007922.1, ENSG00000264193, AC090206.1, MIR187, MIR924, ENSG00000267337, AC021517.2, ARK2C, ENSG00000266905, RAB27B, FECH,
NARS1, LOC105372143, AC090409.1, BCL2, TMX3, LOC124904358, CYB5A, ATP9B, TXNL4A, ARHGAP45, LINGO3, AC104530.1, TLE5, TMIGD2, DPP9, ENSG00000290068, KDM4B, GPR108, VAV1, TIMM44, AC010336.8, NFILZ, ENSG00000267154, ZNF426, ZNF426-DT,
S1PR2, AP1M2, SLC44A2, RAB3D, TMEM205, CCDC159, EPOR, ZNF491, AC008543.5, ZNF69, ZNF763, ENSG00000257355, ZNF878, ZNF44, ZNF442, MAN2B1, WDR83, GET3, GADD45GIP1, MIR181D, MIR181C, DNAJB1, HSH2D, C19orf44, CALR3,
MVB12A, AC010319.3, KCNN1, LSM4, MIR3189, RN7SL70P, LPAR2, ZNF429, AC123912.1, ENSG00000268100, CCNE1, ZNF536, ANKRD27, RGS9BP, AC008738.6, ZNF792, SCN1B, LSR, LINC01531, SYNE4, THAP8, ZNF566, ZNF566-AS1, ZNF567, ENSG00000225975,
ZNF829, ZNF568, PPP1R14A, SPINT2, KCNK6, SIRT2, NFKBIB, ENSG00000269172, NCCRP1, MIR4530, SHKBP1, COQ8B, ITPKC, CCDC97, LOC105372401, AC243960.3, ENSG00000289298, ARHGEF1, RABAC1, PHLDB3, ZNF575, ZNF221, CEACAM22P, ENSG00000288773, NKPD1,
ERCC2, CALM3, NPAS1, CCDC9, AC008532.1, SELENOW, C19orf81, ZNF432, AC011468.5, PPP2R1A, AC022150.2, ZNF320, RDH13, EPS8L1, KMT5C, SHISA7, ENSG00000279063, CCDC106, SH3YL1, ENSG00000232057, ENSG00000225642, MBOAT2, ENSG00000290023, GRHL1, LOC105373422,
AC023137.1, ENSG00000233747, NCOA1, DNAJC27, DNAJC27-AS1, DTNB, CGREF1, SUPT7L, SLC4A1AP, FOSL2-AS1, LOC100505774, RNA5SP90, TTC27, PIRAT1, ENSG00000235848, CYP1B1, GEMIN6, DYNC2LI1, ENSG00000239332, MSH2, MSH6, ENSG00000225842, PSME4, ENSG00000237887, MTIF2,
LOC100129434, VRK2, XPO1, TMEM17, UGP2, ENSG00000288986, LOC105369167, MEIS1, LINC01829, ENSG00000283586, PCBP1-AS1, TIMCC, AC022201.2, PRADC1, CCT7, AC073263.1, MOB1A, RTKN, HK2, USP21P2, CTNNA2, CAPG, RNF181, ENSG00000288858, CENPNP1,
MRPS5, ZNF514, ZNF2, ENSG00000289685, LINC03052, ENSG00000291126, FAM178B, ANKRD36, RNU7-96P, INPP4A, TSGA10, AC079447.1, C2orf15, AC007278.1, LINC01885, AC114776.1, AC017002.6, MERTK, FBLN7, SLC20A1, PTPN4, IWS1, UGGT1, ENSG00000289982, FAM168B,
SMPD4BP, MZT2A, CDRT15P3, RN7SKP103, CXCR4, ENSG00000289974, RRN3P4, AC079793.1, AC018678.1, ORC4, MBD5, ENSG00000232238, AC097448.1, STAM2, AC079790.2, DPP4, AC019197.1, CERS6, BBS5, ENSG00000251569, KLHL41, METTL8, DYNC1I2, SLC25A12, METAP1D,
DLX2, DLX2-DT, CHRNA1, OSBPL6, PJVK, FKBP7, UBE2E3, ENSG00000236153, NCKAP1, ENSG00000237877, ENSG00000235616, MIR1245A, MIR1245B, ENSG00000233996, OSGEPL1, OSGEPL1-AS1, SLC39A10, DNAH7, ANKRD44, ENSG00000225979, PLCL1, RN7SL717P, ENSG00000290906, TMEM237, LOC100419679,
RAPH1, LOC729532, CMKLR2, ENSG00000237892, RPL9P14, AC079610.1, AC073321.1, RNA5SP120, RN7SKP38, BCS1L, ZNF142, NHEJ1, AC114803.1, MOGAT1, ENSG00000224121, KCNE4, SP110, RNU6-451P, ENSG00000283202, RNU6-268P, GPR55, ARMC9, MIR1244-1, KCNJ13, RNU1-31P,
MIR6811, LINC01940, MAB21L4, TRIB3, AL109976.1, ENSG00000288577, ATRN, RASSF2, ENSG00000182621, SEL1L2, RNU2-56P, LINC00652, LCDR, RIN2, AL121761.1, LINC01431, CST5, GGTLC1, ABHD12, FRG1BP, NOL4L, SNTA1, CBFA2T2, TP53INP2, EDEM2,
MMP24OS, ERGIC3, EPB41L1, TGIF2-RAB5IF, MROH8, RPN2, GHRH, AL109614.1, ZHX3, LINC01728, CCN5, LINC01260, KCNK15, AL118522.1, ENSG00000277708, SDC4, PIGT, WFDC10A, AL008726.1, SLC13A3, ARFGEF2, SNAP23P1, PTGIS, ENSG00000231878, RNU6-919P,
LINC01273, RN7SL636P, ENSG00000231302, PARD6B, AL050404.1, LINC01429, RNU7-6P, AL109610.1, LINC01524, ENSG00000197670, RNU6-929P, CTSZ, AL160410.1, ENSG00000289236, LOC105372710, GID8, NKAIN4, ARFGAP1, SOX18, TCEA2, AF127577.3, AP000432.1, ENSG00000279156, LINC01684, AP001442.1,
APP-DT, CYYR1-AS1, CCT8, ENSG00000238220, ENSG00000237945, ENSG00000226054, ENSG00000232608, B3GALT5, DSCAM-AS1, DSCAM, PRDM15, ABCG1, AP001625.1, AATBC, KRTAP12-5P, KRTAP10-12, SSR4P1, DIP2A-IT1, S100B, RPL31P62, ENSG00000228045, DGCR5, AC004471.1, ENSG00000260924, ENSG00000289481,
HIRA, MRPL40, RTN4R, BCRP2, UBE2L3, RN7SL280P, GGTLC2, SLC2A11, AP000350.5, AP000355.1, PIWIL3, LINC01638, LINC02554, RHBDD3, EWSR1, TBC1D10A, OSBP2, LIMK2, RTCB, LARGE1, Z82244.1, Z82215.1, CSF2RB, LOC100506271, GCAT,
ENSG00000278948, DDX17, LOC107985563, SNORD83B, RPL3, EP300, MIR1281, ACO2, CSDC2, LOC105373044, A4GALT, WNT7B, CDPF1, ENSG00000289858, Z97192.1, AC034195.1, LOC124906209, BRPF1, IL17RE, VHL, ENSG00000288969, RN7SL147P, PPARG, NUP210, CHCHD4,
TMEM43, AC087591.1, FGD5-AS1, EAF1, METTL6, HACL1, SATB1, ENSG00000228956, RARB, NEK10, LRRFIP2, GOLGA4-AS1, ACAA1, ENSG00000284669, ENSG00000223797, TRAK1, MIR138-1, KIAA1143, KIF15, SACM1L, ENSG00000230530, LZTFL1, AC099782.2, CCR2, ENSG00000251967,
PTH1R, ENSG00000280173, SCAP, MAP4, P4HTM, LOC124909376, NDUFAF3, DALRD3, MIR425, MIR191, RN7SL217P, GNAI2, HYAL1, HEMK1, AC096920.1, WDR82, TNNC1, SNORD69, ENSG00000243696, MUSTN1, DCP1A, LOC124909383, CCDC66, DNAH12, ENSG00000239801,
AC098479.1, EOGT, FRMD4B, MITF, LOC105377155, EIF4E3, LINC00877, PDZRN3, ENSG00000278934, FAM86DP, LINC02018, RNU6-712P, ENSG00000242911, MTHFD2P1, AC021660.4, ST3GAL6, ENSG00000239445, PCNP, RPL24, ENSG00000244119, DUBR, DPPA2, AC078980.1, ZBED2, PHLDB2,
ABHD10, LOLI1, IGSF11, ENSG00000286584, ENSG00000285585, AC126182.3, HGD, SLC15A2, PDIA5, HACD2, ENSG00000239523, KALRN, PLXNA1, MCM2, ENSG00000239503, ENSG00000241673, ENSG00000248916, MBD4, IFT122, AC097105.1, NUDT16L2P, NUDT16-DT, BFSP2-AS1, AC010207.1, PPP2R3A,
STAG1, STAG1-DT, AC096992.3, NCK1, NCK1-DT, ENSG00000288585, DIPK2A, ENSG00000242791, ENSG00000278234, EIF2A, SELENOT, RNA5SP145, AC117394.2, ENSG00000289885, AC104472.1, SCHIP1, B3GALNT1, ENSG00000214210, GPR160, AC026316.2, LINC00578, AC007953.1, ENSG00000237978, ZMAT3, MTHFD2P7,
LAMP3, B3GNT5, KLHL6-AS1, YEATS2, PARL, RPSAP31, ENSG00000283765, ALG3, EEF1AKMT4, EEF1AKMT4-ECE2, THPO, CHRD, ENSG00000289500, SENP2, NMRAL2P, EIF4A2, AC112907.3, OPA1, EEF1A1P23, HES1, AC117469.1, ENSG00000214145, ENSG00000231770, PPP1R2, TNK2,
ENSG00000289747, TFRC, LINC00885, ENSG00000289219, RNU6-910P, ENSG00000232065, MELTF-AS1, AC128709.1, ZNF141, ENSG00000248564, ENSG00000251535, AC079140.6, FGFRL1, CTBP1, FGFR3, AL121750.1, AFAP1, ACOX3, TRMT44, WDR1, CLNK, ENSG00000287778, CPEB2-DT, FAM184B, DCAF16,
PPARGC1A, SLC34A2, RBPJ, AC097480.1, AC095057.2, LINC02265, AC108050.1, CORIN, USP46, ERVMER34-1, ENSG00000287534, SRD5A3-AS1, RNU6-197P, PAICS, PPAT, IGFBP7, AC111197.1, LINC02380, ENSG00000290407, MOB1B, MOB1B-AS1, ANKRD17, SHROOM3, SEPTIN11, ENSG00000289586,
ENSG00000248128, FRAS1, ENSG00000284516, SEC31A, RNU6-615P, COPS4, COQ2, ADH5, ADH1C, DAPP1, AC097459.1, LOC100288146, CYP2U1, ANK2, LOC105377378, SNHG8, PRDM5, RPL34P12, ENSG00000289243, ENSG00000250195, MGST2, MAML3, RPL14P3, IL15, MIR4799,
FHDC1, ENSG00000287642, MND1, ENSG00000248552, FAM218A, LINC01179, AC080188.1, HPF1, AC079768.4, ENSG00000289508, GALNTL6, GALNT7-DT, SPCS3, ENSG00000289149, AC074194.1, ENSG00000289197, TPPP, ENSG00000289088, ZDHHC11B, LOC124906471, CLPTM1L, ENSG00000286388, ENSG00000289075, LINC02102, CFAP90,
RETREG1, MYO10, CDH18, CDH10, ENSG00000249226, ENSG00000251062, LOC124900637, LIFR, ENSG00000251215, ENSG00000289540, SNORD72, CARD6, OXCT1, PRELID3BP5, CCL28, SLC38A9, ENSG00000248727, LOC105378979, LOC105378998, DIMT1, IPO11, ENSG00000229666, AC024581.1, ENSG00000248884, AC093523.1,
OCLN, GTF2H2C, ZNF366, TNPO1, ENSG00000249085, ENSG00000289535, CERT1, POLK, RNU7-175P, ENSG00000250574, RN7SL208P, AP3B1, JMY, HOMER1, ENSG00000289317, RNU4-11P, COX7C, MIR4280, RASA1, MEF2C-AS2, AC099554.1, CETN3, CETN3-AS1, ARRDC3-AS1, MCTP1,
RHOBTB3, AC008840.1, MIR583, PAM, PDZPH1P, ENSG00000271849, TMEM232, WDR36, AC008572.1, NREP, KCNN2, CMC1P2, ENSG00000249433, LOC124900192, DMXL1, PRR16, CEP120, CSNK1G3, ENSG00000288766, ENSG00000248752, ENSG00000251680, SLC22A4, ENSG00000197536, ENSG00000283782, CCNI2,
SOWAHA, LEAP2, ATP6V0E1P1, ENSG00000280104, ENSG00000250564, LINC01843, SEC24A, SAR1B, C5orf24, TIFAB-AS1, LOC124901196, SIL1, ENSG00000280987, PAIP2, SPATA24, CXXC5, CXXC5-AS1, VTRNA1-1, ENSG00000292256, AC244517.1, PCDHB11, ENSG00000274721, ENSG00000277968, RPL35AP17, ENSG00000239602,
RBM27, JAKMIP2-AS1, FBXO38, AC116312.1, CSNK1A1, ARHGEF37, CDX1, ENSG00000286331, ENSG00000254333, MYOZ3, ZNF300P1, LOC100419553, ANXA6, ATP6V1G1P5, CLMAT3, SPARC, G3BP1, ATOX1, AC025437.4, AC025437.5, ENSG00000249738, ENSG00000248626, C1QTNF2, ATP10B, AC011363.1,
LOC102546299, RNU6-209P, TENM2, WWC1, AC011389.2, SH3PXD2B, LOC105377727, STC2, AC008663.1, ENSG00000253428, MIR4634, THOC3, CEP192P1, RNF44, TSPAN17, FGFR4, RAB24, PRELID1, MXD3, CLK4, ENSG00000253520, ENSG00000250999, ZFP62, LINC01962, AC008443.9,
ENSG00000233937, EXOC2, ENSG00000271727, AL033381.3, MYLK4, KU-MEL-3, CDYL, CDYL-AS1, AL359643.2, PPP1R3G, F13A1, RREB1, ENSG00000238221, SSR1, SNRNP48, BMP6, SLC35B3, ENSG00000285219, ENSG00000234261, MYLIP, RBM24, ENSG00000287559, RNF144B, E2F3, ENSG00000217805,
H3C3, ENSG00000217159, H4C4, H2BC7, H4C5, GUSBP2, ENSG00000287966, ZNF184, AL021918.5, RNU7-26P, ENSG00000289467, ENSG00000290051, SCAND3, HCG15, ENSG00000290479, POLR1H, POLR1HASP, ENSG00000278773, TRIM15, PRR3, GNL1, TUBB, RN7SL353P, LINC00243, DDR1,
VARS2, TCF19, CCHCR1, POU5F1, ENSG00000229836, MICA, PRRC2A, ENSG00000289375, CLIC1, LSM2, SNORD48, SNHG32, C2, EHMT2, WHR1, DXO, FKBPL, AGER, PBX2, ENSG00000225914, HLA-DRB1, HLA-DMB, HLA-DMA, ENSG00000248993, BRD2,
AL645941.1, COL11A2, HCG25, ENSG00000289975, ZBTB22, SYNGAP1, GRM4, PNPLA1, SRSF3, ENSG00000204110, MDGA1, SAYSD1, LRFN2, ENSG00000290034, PGC, TRERF1, UBR2, ENSG00000220614, TJAP1, AL136131.3, LOC105375070, CLIC5, CYP39A1, SLC25A27, RNU1-105P,
ENSG00000278736, RNU7-65P, CENPQ, MMUT, GSTA5, FBXO9, GCLC, ENSG00000289911, ENSG00000243828, LOC124900229, SLC17A5, SH3BGRL2, ENSG00000235357, ENSG00000230852, RNGTT, ENSG00000280277, ENSG00000289931, ENSG00000220960, PNRC1, ENSG00000226455, MIR4643, KLHL32, MMS22L, LINC02532, MIR587
